Organism: Mus musculus
Source: Gene Ontology annotations
Aspect: molecular function
Evidence codes: IEA electronic annotation; ISO sequence orthology

Genes annotated directly (1):
- Dnm1l (dynamin 1-like): enables, ISO; IEA

GO term: BH2 domain binding
Binding to a BH2 protein domain, present in Bcl-2 family members. Proteins that act as inhibitors of apoptosis harbour at least three BH domains: BH1, BH2 and BH3; the BH1 and BH2 domains are found in all death antagonists of the Bcl-2 family but only in one class of death agonists.
Identifier: GO:0051433
Parent terms: is a BH domain binding
